Organism: Homo sapiens
Source: Enrichr library Human Gene Atlas
Set type: genes expressed above or below average in a tissue or tissue sample
Resource: http://biogps.org/downloads/

Genes (196):
DUSP15, ZNF552, TDRD3, STAC, ICMT, EIF2AK2, LOC647070, SND1-IT1, GSTM4, NUFIP1, STIL, SLC6A20, KSR1, TTTY6, OGFOD2, KCNB2, ADAM19, SERPINB8, IL31RA, TRD, POLQ, CYLD, ZNF492, FAM162A, USP19,
ZFP37, ARL6, LOC440508, LOC222070, OR52N2, MMP19, NPY5R, SCAMP1, TAPBP, RSU1, LEF1, ROCK1, ALOX15, C17orf75, DGCR6L, SLC6A2, EFNB3, SNX16, ITSN2, IGHG1, SYT12, ODZ3, RAD21L1, CDK12, SLC1A7,
APBB2, ZCCHC8, ZFR2, LLPH, GON4L, RPL5, FGF5, DLGAP1, METTL21C, DNAH7, TIMM8A, GP5, PPP2R3A, LCT, EXT1, KCNH6, FREM2, SIM2, MRPL44, CRACR2A, HEPHL1, SLC5A8, PRLH, RELCH, POL1_HUMAN,
PIN4, TTC39A, DNAJC8, AKR1C1, OR5T2, COL19A1, CEP162, STYK1, CSPG4, WDR17, MAST4, MYCT1, CTBP2, ASB1, OR8H3, ZNF674, FKBP1A, GPLD1, MICOS10P1, GML, LINC00474, HCG26, GOLGA2P10, IPO11, G3BP1,
UTP15, TMEM212, CDK4, HFE, EXOSC1, POU2F3, OTUD6B, PROP1, PELO, HEMK2, PRPH, SSBP3, GALNT8, ZNF747, CEP128, ZNF80, AKAP11, PFKFB2, LINC00869, AMOT, ZNF443, MGAT3, NOX1, OR5AS1, CDH6,
RPAIN, MRGPRX4, WAPL, RAB2A, ZNF287, NEBL, PRO2158, CALCR, ZC3H7B, MYO3A, VWA8, PCDHGA8, OGT, PML, EDA, VWA5B2, SATB2, PTPN1, MTCP1, LOC92249, ALG13, EPB41L4A, ZSWIM1, LOC129530, DLC1,
CFLAR, VPS50, NR4A3, MEFV, MARS1, FOXN3-AS2, CYP2B6, TRAFD1, PLAG1, LACC1, ACADL, MYNN, RGS3, RNASEL, RMND1, HEMK1, FBXO4, MPZL1, RFX3, FRAS1, RUNX1, PTPN11, AKAP8L, TOR1AIP1, MAX,
HEPH, PCSK6, SCAPER, CRCP, SPO11, RET, AVPR1B, ADAM22, CCDC22, MLLT10, MAB21L4, ZNF696, PHF20L1, GOSR2, DKFZP586I2223, FER1L4, ELOVL3, FNDC3A, SAGE1, PQBP1, SLC25A16

Gene list: TrigeminalGanglion
